PMC7381748 F2
Homo sapiens, Enrichr library PFOCR Pathways 2023

Study: PMC7381748
Set type: genes read from a pathway figure of a published paper
Resource: https://pfocr.wikipathways.org/

Genes (13):
NFATC1, JUN, ZEB1, CD40, STAT3, MMP9, CXCL1, BPI, EGFR, MMP2, FOS, CXCR4, GSK3B
